GO term: GTPase binding
Species: Xenopus tropicalis
Database: Gene Ontology annotations
Description: Binding to a GTPase, any enzyme that catalyzes the hydrolysis of GTP.
Identifier: GO:0051020
Parent terms: is a enzyme binding
Child terms with annotated genes: small GTPase binding (131)
Aspect: molecular function
Evidence codes: IBA biological aspect of ancestor; IEA electronic annotation

Genes annotated directly (3):
- rasip1 (Ras interacting protein 1): enables, IBA
- rragc (Ras related GTP binding C): enables, IEA
- rragd (Ras related GTP binding D): enables, IEA

Further genes annotated to more specific terms (131):
als2, bicdl1, birc5l, ccdc186, cdc42ep1, cdc42ep2, cdc42ep3, cdc42ep4, cdc42ep5, cdc42se1, cdc42se2, cdc42se2l, cse1l, cyfip1, cyfip2, cyria, cyrib, daam1, daam2, dennd5a, dennd5b, diaph1, diaph2, diaph3, dock1,
dock2, dock3, dock4, dock5, drc4, drc5, ehbp1, ehbp1l1, evi5, evi5l, exph5, fmnl1, fmnl2, fmnl3, gal.2, gapvd1, gga1, gga3, git1, git2, golga4, grtp1, hace1, hps4, inf2,
ipo11, ipo13, ipo4, ipo5, ipo7, ipo8, ipo9, iqgap1, kntc1, kpnb1, LOC100486361, LOC100486598, LOC100487948, LOC100491589, LOC100498468, LOC101731603, LOC733735, micall1, micall2, mlph, myrip, pkn1, pkn2, pkn3, plce1,
plekhg1, plekhg2, plekhg3, rab11fip1, rab11fip2, rab11fip4, rab11fip5, rab3gap2, rabgap1, rabgap1l, rabgef1, ralbp1, rangap1, rangrf, rcc2, rilpl1, rims1, rims2, rims3, rims4, rin1, rin2, rin3, rock1, rock2,
rph3a, rph3al, sgsm3, sytl1, sytl2, sytl3, sytl4, sytl5, tbc1d10a, tbc1d10b, tbc1d12, tbc1d14, tbc1d2b, tnpo1, tnpo2, tnpo3, trip11, usp6nl, usp6nl2, vps39, vps9d1, XB5822256, XB5901009, xpo1, xpo5,
xpo5.2, xpo6, xpo7, xpot, yipf1, yipf2
